Brain Mapping
Homo sapiens, Enrichr library PhenGenI Association 2021

Set type: genes mapped to variants associated with a trait
Resource: https://www.ncbi.nlm.nih.gov/gap/phegeni

Genes (49):
- GMDS (GDP-mannose 4,6-dehydratase)
- LOC101929486
- RPL29P12 (ribosomal protein L29 pseudogene 12)
- EIF4EBP2P3 (eukaryotic translation initiation factor 4E binding protein 2 pseudogene 3)
- POU3F2 (POU class 3 homeobox 2)
- BDH2P1 (3-hydroxybutyrate dehydrogenase 2, pseudogene 1)
- OTOS (otospiralin)
- LINC00971 (long independently transcribed non-coding RNA 971)
- FAXC (failed axon connections homolog, metaxin like GST domain containing)
- MIR4643 (microRNA 4643)
- EMC1 (ER membrane protein complex subunit 1)
- BUD13 (BUD13 spliceosome associated protein)
- SHB (SH2 domain containing adaptor protein B)
- BARHL2 (BarH like homeobox 2)
- FARP1 (FERM, ARH/RhoGEF and pleckstrin domain protein 1)
- CSMD2 (CUB and Sushi multiple domains 2)
- VDAC1P7 (voltage dependent anion channel 1 pseudogene 7)
- PGAM1P13 (phosphoglycerate mutase 1 pseudogene 13)
- FRMD6-AS2 (FRMD6 antisense RNA 2)
- BOK (BCL2 family apoptosis regulator BOK)
- TRIM47 (tripartite motif containing 47)
- MALRD1 (MAM and LDL receptor class A domain containing 1)
- CCDC192 (coiled-coil domain containing 192)
- RBBP6 (RB binding protein 6, ubiquitin ligase)
- TRAF3 (TNF receptor associated factor 3)
- GPC1 (glypican 1)
- FRMD6 (FERM domain containing 6)
- MAP3K7 (mitogen-activated protein kinase kinase kinase 7)
- UTP20 (UTP20 small subunit processome component)
- ZNF326 (zinc finger protein 326)
- LOC101927580
- SRRM1P2 (serine/arginine repetitive matrix 1 pseudogene 2)
- MRPS17P3 (mitochondrial ribosomal protein S17 pseudogene 3)
- WDR41 (WD repeat domain 41)
- GLYATL3 (glycine-N-acyltransferase like 3)
- TRIM65 (tripartite motif containing 65)
- CADPS2 (calcium dependent secretion activator 2)
- RPL5P2 (ribosomal protein L5 pseudogene 2)
- AIFM1P1 (AIFM1 pseudogene 1)
- CCR3 (C-C motif chemokine receptor 3)
- RNA5SP275 (RNA, 5S ribosomal pseudogene 275)
- SPINT3 (serine peptidase inhibitor, Kunitz type 3)
- TNIK (TRAF2 and NCK interacting kinase)
- FGF10 (fibroblast growth factor 10)
- RPL15P15 (ribosomal protein L15 pseudogene 15)
- NUFIP1P1 (NUFIP1 pseudogene 1)
- RNA5SP208 (RNA, 5S ribosomal pseudogene 208)
- CACNG3 (calcium voltage-gated channel auxiliary subunit gamma 3)
- UQCRC2P1 (ubiquinol-cytochrome c reductase core protein 2 pseudogene 1)
